Gene set: 11289099-Table2
Species: Homo sapiens
Database: Harmonizome dataset GeneSigDB Published Gene Signatures
Study: PMID:11289099
Link: http://genesigdb.org/genesigdb/signaturedetail.jsp?signatureId=11289099-Table2
Set type: PubMedID
Association: gene-PubMedID associations by PubMedID of publication reporting gene signature
Measurement: association by data aggregation

Genes (29):
TRAP1, KRT2, CCND2, RPS6KA3, MMP17, TNFRSF1A, MMP11, CDK7, MMP1, XRCC1, KRT8, FOSL2, LDHB, MLH1, SMAD4, MX1, CD40, CKS1B, MAPK9, ERCC1, MRAP, PDGFRB, KRT19, HLA-DPB1, WNT5A,
THBS2, KRT4, ETV6, LAMB1
